developmental growth
Homo sapiens, Gene Ontology annotations

The increase in size or mass of an entire organism, a part of an organism or a cell, where the increase in size or mass has the specific outcome of the progression of the organism over time from one condition to another.

Identifier: GO:0048589
Parent terms: is a growth; part of developmental process
Child terms with annotated genes: primary ovarian follicle growth (1); preantral ovarian follicle growth (2); antral ovarian follicle growth (5); ovarian cumulus expansion (3); blastocyst growth (3); multicellular organism growth (11); organ growth (49); tissue regeneration (51); developmental cell growth (75); skeletal muscle tissue growth (5); synaptic assembly at neuromuscular junction (6); cardiac muscle tissue growth (20); developmental growth involved in morphogenesis (77); spongiotrophoblast layer developmental growth (1)
Aspect: biological process
Evidence codes: IDA direct assay; IEA electronic annotation; IMP mutant phenotype; ISS sequence or structural similarity

Genes annotated directly (11):
- BIN3 (bridging integrator 3): involved in, IEA
- DMBX1 (diencephalon/mesencephalon homeobox 1): involved in, ISS; IEA
- EYS (EGF-like photoreceptor maintenance factor): involved in, IEA
- GAS1 (growth arrest specific 1): involved in, ISS
- GLI2 (GLI family zinc finger 2): involved in, ISS
- GNAS (GNAS complex locus): involved in, IDA PMID:12719376; IMP PMID:12719376
- HOXA11 (homeobox A11): involved in, ISS
- KDF1 (keratinocyte differentiation factor 1): involved in, ISS; IEA
- NIPBL (NIPBL cohesin loading factor): involved in, IMP PMID:15146186
- NPY (neuropeptide Y): involved in, IEA
- STRA6 (signaling receptor and transporter of retinol STRA6): involved in, IMP PMID:17273977

Further genes annotated to more specific terms (189):
SEMA3F, LEPR, FLRT1, PRKG1, SNX32, CHRND, DIPK2A, CCN3, EFHC2, EREG, PDLIM5, APP, PSAP, AMH, NDRG4, CFLAR, CDK5, KRAS, NINJ1, NKD1, ADCY10, BSG, NRP2, SORBS2, TEC,
STIL, OSTN, PLEC, CHRNA1, SSNA1, DDR2, MT-RNR1, EVC, S1PR1, FLRT3, DAG1, SEMA5A, APOA5, APOD, PRICKLE1, KIF26B, ZNF830, KLK6, CD9, SLIT1, TSKU, IMPACT, SEMA3A, AUTS2, ASCL3,
NINJ2, TGFB2, DMD, ULK2, LRP4, SLIT2, BMP4, SELENON, ADAM15, IGF1, EP300, MIR195, MYOD1, POSTN, ATF2, MYCBP2, NLGN3, MAP1B, C9orf72, ABL1, WDR11, GAP43, CER1, CTNNB1, ACVR1C,
ERBB4, MCUB, NOTCH1, CPQ, NLGN4X, MUSTN1, PTGFRN, IGFBP1, DCAF13, SH3GL2, ITGA4, FES, TMEM182, TMEM108, DLL1, MSTN, BLOC1S6, TGFBR3, BDNF, IER3IP1, ULK1, NPR2, HDGFL2, SOX9, CLSTN3,
MIR199A1, MIR17HG, MIR23A, SLIT3, SKI, EFNA5, SKP1, ANXA1, MEIS1, XIRP1, COBL, KMT2D, CYFIP1, SEMA5B, FBXO45, GUCA2B, EIF2AK4, CDKL3, CYFIP2, EDN2, CD81, ADPRHL1, MESP1, USP9X, GATA4,
TNFAIP6, BMPR1B, BMP10, SLC39A12, CCNB1, MDK, PPP3CB, NPPC, RASAL2, PTPN12, ALCAM, RARG, FZD9, FGFR2, WASF1, PTN, LEP, NACA, CPNE1, FBLN5, FOXL2, CLDN18, DHH, FGF10, WNT7B,
SALL1, CDKN1A, MYF6, RUNX1, LHX1, LLPH, STC1, NBN, AKIRIN1, VPS54, FGFR3, EDN1, SLC9A6, FGF7, LARGE1, MYMX, TSC22D4, NPPA, NR5A2, COL3A1, GHRH, S100B, TNN, CTDSPL2, FGF1,
PPP3CA, COX8A, YAP1, NRP1, MIR24-1, NRN1L, EDN3, NRN1, ARIH2, DCLK1, EDNRA, IGF2, ZPR1, ST8SIA2
